Set: hepatocyte
Species: Homo sapiens
Database: Harmonizome dataset TISSUES Text-mining Tissue Protein Expression Evidence Scores
Description: The major cell type of the liver. They are arranged in folded sheets facing blood-filled spaces called sinusoids. Hepatocytes are responsible for the synthesis, degradation, and storage of a wide range of substances. They are the site of synthesis of all the plasma proteins, except for antibody, and are the site of storage of glycogen. (BRENDA Tissue and Enzyme Source Ontology, BTO_0000575)
Set type: tissue
Association: protein-tissue associations from automated text-mining of biomedical literature
Measurement: association by text-mining

Genes (1296):
ALB, GCG, INS, HNF1A, AFP, CYP2B6, CYP2E1, GOT2, ABCB11, CYP3A4, CYP1A2, GOT1, NR1I3, GCK, GSTA2, PYGB, PYGL, GSTA1, SLCO1B1, PYGM, GSTA4, GSTA3, NFIB, HNF4A, ASGR2,
CYP1A1, ASGR1, NFIA, ABCC2, SLC10A1, NFIC, NFIX, SLCO1B3, HAMP, PPIG, CYP7A1, IL6, APOB, PPARA, TNF, PKLR, PKM, TAT, FOXM1, TF, NR1I2, NR1H4, UGT1A1, SREBF1, GGT1,
PCNA, G6PC1, CAT, ABCB4, CASP3, HNF1B, TGFB1, CYP2C9, INSR, UGT1A9, UGT1A5, FASN, UGT1A4, AHR, KRT19, ALPG, ALPL, ALPP, STAT3, DECR1, UGT1A10, UGT1A8, UGT1A7, MET, KRT18,
PPARG, SOD2, UGT1A3, JUN, AKT1, ABCC3, LDLR, GPX1, CD81, GPX4, GPX5, GJB1, APOE, UGT1A6, MTTP, FAH, GLUL, LPA, ABCC4, NR0B2, KRT8, CYP2C8, FTL, GCGR, KRT7,
FTH1, HGF, SLC35A2, APOA1, CYP2D6, CYP2D7, TP53, IL1B, SLC2A2, CYP2A6, GSR, HMOX1, OTC, ATP7B, DPP4, FN1, FASLG, CCND1, GGT2P, CYP2C19, HJV, SERPINA1, HFE, TDO2, RXRA,
NR3C1, CPS1, MAPK8, MLXIPL, DNAH8, TTR, SLCO4A1, HMGCR, CP, SCARB1, G6PD, IGF1, BAX, FOXA2, GLB1, TFR2, SLCO1C1, HP, CASP8, ACOX1, GAL, HPR, SLC22A1, IRS1, ATP7A,
FOXO1, IGFBP1, GCKR, SREBF2, BCL2L1, DNTT, HBE1, SLCO2B1, ABCB1, F2, TNFSF10, ACLY, ABCA1, GFER, ALAS1, OSM, NT5E, PEMT, CDH1, PC, CRP, GPC3, HPX, GSTM2, HLCS,
CRAT, F9, PAH, KRAS, MTOR, POR, GSTP1, PCSK9, ABCG5, IFNA1, EPHX1, SDS, FGF21, CLDN1, CPT1A, SCD, ACP3, GUSB, B3GAT2, NQO1, UCP2, IRS2, ABCG2, PLAU, HPGDS,
FOXA3, ATP8B1, TFRC, ONECUT1, SIRT1, AQP8, UROD, ICAM1, HSPA4, HRAS, PLIN2, APOC3, ESR1, ACACA, GCLC, MAT1A, HK1, SOCS3, AQP9, GSS, ATIC, CDKN1A, SORD, NR1H3, EGFR,
CEBPB, LPL, CD34, STAT1, FBP1, SLC22A7, ALAS2, CLDN7, CES1, FECH, PARP1, FOXA1, FGF4, NFE2L2, TNFRSF1A, ACTB, CYP27A1, SLC40A1, ELANE, TLR4, ACTG1, CD44, ASS1, EHHADH, PCBD1,
FOS, ABCG8, CASP9, LEP, CYB5A, CDK2, NOS2, FGL1, GAPDH, CRTC2, FGF1, ABCC1, CTSB, GJB2, SAA1, MAT2A, GLS, AOX1, IFNL3, KEAP1, CD4, SERPINB1, PLG, PFKM, OCLN,
ODC1, PFKFB3, CD79A, CCL4, SERPINE1, SMAD2, CRYZ, JAK2, SULT1A1, BHMT, TIMP1, CDK4, ASL, NFKBIA, AGT, MAPK9, PLA2G1B, SOX17, STAT5B, GHR, TM4SF5, CREB3L3, EPCAM, SERPINC1, AGXT,
GLS2, XBP1, RIGI, THY1, F8, CYP8B1, ANXA5, PTPN1, CTSD, CALM3, APOA2, SLCO1A2, THRSP, CALM2, SLC27A5, CALM1, RGN, PCK1, STK11, CCN2, HLA-B, MGAM, ABCC6, PCYT2, SULT2A1,
APOM, TMPRSS6, LTF, DDIT3, PTPA, IGF2, RNASEH2A, TMBIM4, FGF19, UGT2B7, SMAD3, CSN1S1, MMP2, DGAT2, PNPLA3, CREB1, IL1A, BCL2L11, AOC3, PPP1R12A, CXADR, TXN, TTPA, NME2, SAA2,
CIDEC, PPARGC1A, PON1, PTEN, MRPS7, COASY, SDC2, TJP1, IDE, NME1-NME2, LIPC, ATF4, FADD, RPS6KB1, HIF1A, MYC, PTGS2, SRC, CA3, PDX1, DGAT1, NR2F2, PLIN1, IL6R, NPC1L1,
CYP4A11, M6PR, FDFT1, PROM1, NCOA1, GPT, GRB2, CYP1B1, HMGB1, TLR3, AHSG, OGDH, NR5A2, C3, FGG, BCL2, HPRT1, MMP9, RAF1, TERT, APCS, ZHX2, MAPK3, SMAD7, FOXP2,
IL10, H3-7, CD36, CTH, CIDEB, SULT1A4, IL22, H3-3B, H3-3A, FADS2, CYP2C18, BAAT, MDH1, CAV1, SST, HDAC9, PLIN3, GATA4, MARS1, FGFR4, DBP, MDH2, CPD, MX1, SLC39A14,
FST, CEBPD, FURIN, SLC10A2, RPS6, ISG20, TGFBR2, CDO1, IFNL1, IGFBP3, DR1, ABCG1, IRF3, LPIN1, IFNA2, PCK2, MAVS, CXCL10, BECN1, SP1, MYD88, TSPO, PSMD10, HBEGF, PIGR,
NARS1, CDX2, SOCS2, PDZK1, EIF2AK3, CDK1, B2M, CTNNB1, SCP2, USF1, TMUB1, PROS1, BMP6, ADCY2, PRF1, DLK1, PLAT, LBP, SMAD4, IFNL2, F7, SLC6A7, GNMT, TNFRSF10B, UGT2B4,
GYS2, CYP2A13, TGM2, MDM2, LAP3, LPO, IDH2, ATF6, NAGS, FTO, SMPD2, ARG1, EPHX2, CDKN2A, CYP20A1, SOAT1, COG2, SCARB2, FGA, AMBP, PPIF, PLIN5, DAO, ATG5, NOS3,
MRC1, DNASE1, ADK, EIF2S1, SOAT2, CCNB1, STAT2, PPARD, PLTP, TLR2, PTPRN2, SERPINA7, GPBAR1, CD68, IRF1, CCL2, HGFAC, XIAP, NDUFA5, CYP3A7, CDSN, CXCL8, NF1, CTSS, FGF2,
GSTM1, VWF, SLC45A2, SLC2A1, XDH, PIGA, OAT, FGF7, HNF4G, SULT1E1, ALDH2, MST1, TFAM, NKX2-1, SERPINB6, FABP1, RDX, IGF1R, HMGCS2, ME1, HSP90AA1, CANX, MGAT4C, SMPD1, GCLM,
JAG1, CTF1, CYP4F3, HINT2, PTGDS, PROX1, GK, LCAT, RIPK1, SLC11A2, IKBKB, GDF2, F3, IGF2R, KRT39, LEPR, ME2, HLA-E, HLA-A, CDON, GJA1, LGALS4, MPO, MKI67, SLC37A4,
SOX9, RAG2, NOTCH1, FADS1, NID1, CETP, ACOX3, MED1, LECT2, TIAL1, MAPK14, CBS, FGB, DPAGT1, ACP2, ERVW-1, ADH5, SELENOS, HLA-C, HSPA5, CARD17P, TICAM2, ACSL1, ALDH1A1, RBP4,
CHGA, INSIG1, SEBOX, ACO2, LIPG, CREBBP, LIPE, CCNG1, BCHE, LCN2, CEACAM1, KRT20, CYP51A1, ENGASE, SERPINA6, ALMS1, SMPD3, EDA, ARFRP1, GJB6, APOBEC3G, KLF6, LPIN2, EGR1, ALDOB,
SLC25A13, CISH, ACSL3, NOX4, TGFBR1, CNR1, RELA, PNPLA2, IL6ST, APOA5, AKR1B1, CAPN7, IRF7, ME3, HSD17B6, SQLE, ANPEP, CD1D, APOBEC3B, GSK3B, CDC25B, COMMD1, THPO, NCOR1, ADAM17,
ADIPOR2, VEGFA, ARNT, VCAM1, SHBG, AKR7A3, IL2, LAMP1, HMGCS1, RETN, CYP4F2, ALAD, NR2F1, UGP2, ADRA1D, CAST, TNFRSF12A, UGDH, IFNB1, YEATS2, SPP1, PDE3B, ADIPOR1, FMO5, COQ9,
LAMP2, GPX2, GH1, PRL, GZMB, FMO3, EPO, JAK1, SLC7A5, HSD11B1, PTPN3, GPAM, SLC28A1, XPO4, AS3MT, BIRC5, SCAP, OAS1, TIMP2, ANGPTL3, NANOG, REX1BD, ANKS4B, RIBC2, GPR176,
SLC28A2, ADH1A, PTPN11, TXNRD1, FGFR2, PAX4, YBX1, GSTM3, PTPN2, HAL, HK2, HDGF, ARSH, IL1RN, STARD4, ATG7, NOTCH2, AR, AP1AR, RBM25, MBL2, GADD45B, SLC22A2, RAB11A, SFTPB,
HNRNPU, COL1A2, MIA2, SIRT3, USF2, ACAA1, GDF15, MGST1, HBA1, PNP, HSP90B1, OSMR, HBA2, IRF6, PRLR, CCNA2, ERN1, RDH11, ANXA3, KLB, HDAC1, DMGDH, PPOX, NCAM1, ACAT1,
MICA, NPC1, SLC47A1, VDR, UGT2B17, SLC27A2, CLTC, DMRTA1, ECHS1, NEUROD1, CCNE1, E2F7, H6PD, LTAP1, MAL2, ALDH3A2, CES2, SQSTM1, ATM, IDUA, NOTCH2NLA, WNT3A, SESN3, ADH1B, RBP1,
BID, HES6, TLR9, ANXA2, CALR, CXCL9, RARA, SPINT1, ACOX2, MAP3K5, HSPA8, PGK1, EIF4EBP1, PDIA3, CS, GLT8D2, SDC1, SOCS1, SRGN, PIAS3, ACMSD, MRPS14, FUNDC2, ACTA1, EEF1A1,
IAPP, ADRA1B, CFD, NSD2, SEPSECS, AIFM1, GPT2, BMP4, CA2, IL11, AQP7, TAP1, HSF1, BIRC3, ATF3, NAMPT, MT2A, IL32, ACADSB, SLC29A1, SHMT2, CEPT1, FGL2, INSIG2, CSAD,
SIRT6, H2AC8, H2AC4, ETNK2, ISG15, CPT2, AREG, ITPR1, GDA, ESR2, KLK15, FETUB, PPP1CA, SERPINA4, GATA6, CTSC, ENTPD2, OSBP2, APAF1, SCTR, DNMT3B, CTRL, MLX, MMD, ANGPTL4,
KLF11, WT1, SERPINB3, MACROH2A1, ZNF267, E2F4, PI4KA, FZD7, IL4, RIBC1, ACADM, HPN, PRDX1, CYP26A1, SLC22A8, BTG3, SOS1, AKR1A1, CLDN6, CNPY2, MGMT, PGD, PSMC6, AHCY, ASPG,
PSMC4, MBTPS1, ITGA6, HTR2B, SLC41A3, PPP2CA, CYLD, PPP1R3C, LGALS3, ASAH2, CASP7, SERPINA5, DNM2, CCL3, DHCR24, PPP1R3G, APOH, TJP2, CDA, DNMT1, CLEC4M, A1CF, MAP2K4, CD40, ACSL5,
NOX1, SEPHS2, PKP3, POLDIP3, KLRK1, GGH, TUBA1A, BTC, TNFRSF10A, CDKN1B, E2F8, IL22RA1, FAM3A, H2AC17, KNG1, HSPD1, NR2C2, H2AC11, LOX, ITPR3, ITGA2, HDLBP, OSBPL8, RAC3, ITGAM,
UBD, ABCD3, CFTR, CTSL, SALL4, RAC1, CYP4F12, MOGAT1, RARRES2, TXNIP, NEUROG3, DDB1, BDH1, SPHK1, DICER1, CES3, GC, MMP1, CD46, BAHCC1, CD55, MPG, HSD17B1P1, CSH1, SYCN,
GYS1, DIABLO, LTC4S, RPS6KA1, PPP1CC, COQ5, RIPK3, NCOA6, AKT2, F5, MCM7, ALDH3A1, GLUD1, GSTT1, CHST8, IDH3G, MAPK1, TFPI, EZH2, MIF, PPY, EEF1A1P6, REL, ADA, ARL16,
YTHDC2, MMUT, PRMT1, TCN2, SERPIND1, KLF15, EDN1, FOXO6, PTOV1, FAM3B, SKP2, APOC4, ATP12A, RB1, CSH2, ACADL, ATP4A, SAG, GUCY2C, CXCR3, ADH6, HMGA1, NUCLEOLIN, SIRT2, CASP2,
PRDX5, TIRAP, CLTRN, GBA1, SERPINF2, CAMKK2, SLC6A13, MIR1273D, GADD45A, VNN1, IDH3A, HHEX, GGCX, FOXJ1, HMX1, ABCC11, HMGA2, AADAC, SEC23B, EZR, OASL, AKR1C4, REXO1L1P, MYLIP, TST,
CCNE2, CHKA, HMCES, UCP1, IGHV3-11, CNOT2, GCFC2, ITGB1, C4BPA, ACACB, MAP4, PCTP, GCNT2, MMP13, NPR1, SPHAR, SLC23A1, IFIT1, A2M, IDH3B, H2AC14, H2AC7, HADH, H2AC12, H2AJ,
MASP1, MGAT3, SIK1, NOG, ILK, ERBB2, SHMT1, DBI, MACROH2A2, THRB, HEPACAM, TRIM24, H2AB1, H2AB2, H2AZ2, CSTB, ATP11A, CDC25A, GSTT4, SKIC2, IRAK1, TNS1, MIR192, ITIH1, STIM1,
VLDLR, ALDH1B1, KLF4, CDK6, CLOCK, ALPI, LRP2, HEPACAM2, NOTCH4, F10, DIO3, SOX2, HRH2, STAT5A, BHLHE40, CDH2, SLC25A20, HABP2, ARSA, CD59, LYZ, SLC25A16, BCAT1, JUND, DGCR8,
NKX6-2, NES, PDGFB, VCL, SELE, CCR5, THRA, CLU, TNFRSF1B, PZP, S1PR2, APP, IFI27, AHCYL2, PRKAR1A, SMARCD1, FLT1, PHB1, LGALS7, ABCD1, G6PC3, CLEC2B, PTGIR, PRPF38A, SRY,
POMC, CCNDBP1, TCF4, HAO2, PANK1, FLVCR1, ITIH4, HAO1, CCDC112, P2RY2, ELAVL1, KDR, HAND2, IQGAP2, HDAC3, IHH, GLP1R, TBC1D22A, PPIA, IL26, EPHB6, ETAA1, KHK, FMO1, ATOX1,
RARS1, OSBP, TGFA, LDHAL6A, ITGA5, SLC26A1, AXIN1, NRAS, C5AR1, F12, LIFR, NOTCH3, SIK2, LRP10, ACOT12, ADRB2, MLXIP, CALCA, OGG1, UGT2B11, ENDOG, COPS5, VHL, XRCC5, MAOA,
EEA1, TLR7, MSN, LCMT2, QNG1, CD40LG, SRD5A3, C6orf120, ATF5, ID1, MGST2, PFKFB2, MAP2K1, PTH, TYR, MCM2, NEO1, BACC1, TKT, CCK, PCSK7, SLC51A, LDHA, AKR1D1, SGK1,
CRY2, ADH4, CSF2, NAT1, STEAP4, TSC22D4, PLCG1, CSRP2, SEC63, SLC25A23, ANKRD17, ACE, ADCY5, SAV1, TP53INP1, PTPRD, NANP, PRDX6, FABP4, HMBS, PPP3CB, SPRED3, MARCHF6, BBC3, KLHDC7B,
AP1G2, SLC51B, GNPDA1, FADS3, CHPT1, KLKB1, UGT2B10, ELOVL6, SND1, BAD, ADCY9, HADHA, STAT6, DHDH, CYP4A22, COMT, GCNT4, NRF1, CPOX, STARD5, GAMT, BMP7, IKBKG, ALOX5, IFNAR1,
SORT1, GSTO1, TNIP2, MASP2, NOS1, SNTN, DCN, TCF7L2, GATM, RGMB, KRT14, UGT2B15, MARK2, HLF, RFX1, AVP, GNA15, ANGPTL6, DHRS9, RPL13A, OSBPL3, CYP2R1, MMP14, SLC22A6, ENTPD4,
ITGA1, DDX19B, FOSL1, SUOX, HEPN1, H1-0, HPD, GNA11, RHD, H2AX, PCYT1B, PPAT, UMOD, SYP, DSP, CAMK2B, MAP2K7, PTPN12, GBE1, AHCYL1, IL2RG
